Structure: V5L.paap
Species: Caenorhabditis elegans
Database: WormBase anatomy annotations
Description: post-embryonic cell of pedigree V5L.paap
Identifier: WBbt:0007449
Parent terms: is a post-embryonic cell

Genes expressed here (1):
- ztf-6 (Zinc finger protein ztf-6): WBPaper00053268
